Regulon: bZIP43 binding targets
Species: Arabidopsis thaliana
Database: Plant Cistrome DAP-seq (O'Malley et al. 2016)
Family: bZIP
Product: basic leucine-zipper 43
GEO sample: GSM1925800
Assay: DAP-seq on native, methylated leaf genomic DNA
Peaks: 68
Target rule: peak summit from 1,000 bp upstream to 200 bp downstream of the gene start

Genes with a peak near their start (25):
HEME2 AT5G05945 AT2G41710 AT5G62080 AT3G41979 MEE60 NF-YC9 AT5G62730 PUM18 AT5G05250 AT4G16490 AT3G16780 RIBA2 AT3G41761 AT2G01023 SDG14 AT5G23890 PEX12 BRU6 AT3G46890 PRR3 DUF6 AT5G10340 AT5G43550 PRR5
